Organism: Homo sapiens
Source: miEAA, miRBase Seed family mature

microRNAs (1):
hsa-miR-1225-3p

microRNA set: GAGCCCC
